microRNA set: U6 snRNA (adenine-(43)-N(6))-methyltransferase activity (GO:0120048)
Species: Mus musculus
Database: miEAA, GO Annotations indirect mature

microRNAs (1):
mmu-miR-324-3p
